# neuropeptide signaling pathway

Organism: Caenorhabditis elegans
Source: Gene Ontology annotations
Aspect: biological process
Evidence codes: IBA biological aspect of ancestor; IC inferred by curator; IDA direct assay; IEA electronic annotation; IMP mutant phenotype; ISS sequence or structural similarity; TAS traceable author statement

A G protein-coupled receptor signaling pathway initiated by a neuropeptide binding to its receptor on the surface of a target cell, and ending with the regulation of a downstream cellular process.

Genes annotated directly (20):
- flp-21 (GLGPRPLRF-amide): involved in, IDA PMID:12821653; IDA PMID:14555955
- aex-2 (G-protein coupled receptor aex-2): involved in, IDA PMID:23583549; IEA
- flp-3 (TPLGTMRF-amide): involved in, IDA PMID:17879267; IEA
- flp-6 (QQDSEVEREMM): involved in, IMP PMID:27720609; IMP PMID:34477553; IEA
- flp-11 (SPLDEEDFAPESPLQ-amide): involved in, IDA PMID:16377032
- flp-9 (KPSFVRF-amide 2): involved in, IDA PMID:16377032
- flp-7 (TPMQRSSMVRF-amide 2): involved in, IDA PMID:16377032; IEA; ISS PMID:10088995
- npr-22 (Neuropeptide receptor 22): involved in, IDA PMID:16377032; IBA
- flp-1 (SQPNFLRF-amide): involved in, IMP PMID:10757762; IDA PMID:16377032; IEA
- flp-22 (SPSAKWMRF-amide 3): involved in, IDA PMID:16377032
- ins-39 (INSulin related): involved in, IC PMID:38769103
- nlp-40 (Peptide P4): involved in, IDA PMID:23583549
- nmur-2 (Neuromedin U receptor homolog nmur-2): involved in, IDA PMID:19133232; IBA
- flp-18 (SVPGVLRF-amide 3): involved in, IDA PMID:11527423; IDA PMID:14555955
- capa-1 (LYMARV-amide): involved in, IDA PMID:19133232
- flp-16 (GQTFVRF-amide): involved in, TAS PMID:16187307
- pkc-1 (Protein kinase C;Protein kinase C-like 1B): involved in, IMP PMID:17128266
- nlp-12 (Neuropeptide-Like Protein): involved in, IDA PMID:18339709
- flp-13 (SPSAVPLIRF-amide): involved in, IDA PMID:11527423; IDA PMID:16377032; IEA
- npr-1 (Neuropeptide receptor npr-1): involved in, IDA PMID:12821653; IDA PMID:14555955; IBA

Genes annotated directly: involved in, IEA (14):
- dmsr-1 (G-protein coupled receptor dmsr-1)
- npr-4 (G-protein coupled receptors family 1 profile domain-containing protein)
- aexr-3 (G-protein coupled receptors family 1 profile domain-containing protein)
- flp-14 (KHEYLRF-amide 4)
- flp-8 (FMRF-Like Peptide)
- flp-25 (FMRF-Like Peptide)
- flp-5 (GAKFIRF-amide)
- aexr-2 (G-protein coupled receptors family 1 profile domain-containing protein)
- aexr-1 (G-protein coupled receptors family 1 profile domain-containing protein)
- flp-4 (FMRF-Like Peptide)
- ador-1 (G-protein coupled receptors family 1 profile domain-containing protein)
- npr-34 (G-protein coupled receptors family 1 profile domain-containing protein)
- flp-17 (FMRF-Like Peptide)
- sbt-1 (Neuroendocrine protein 7B2)

Genes annotated directly: involved in, IBA (46):
AH9.4, C09F12.3, C34B4.3, C39B10.1, ckr-1, ckr-2, daf-37, daf-38, dcar-1, F13H6.5, F52D10.4, frpr-10, frpr-15, frpr-19, frpr-7, frpr-8, frpr-9, glb-33, gnrr-2, gnrr-3, gnrr-5, gnrr-6, gnrr-7, nmur-1, npr-10,
npr-11, npr-12, npr-13, npr-14, npr-2, npr-21, npr-27, npr-37, npr-41, npr-43, npr-44, npr-5, npr-6, npr-7, npr-8, R13H4.7, srv-34, T02D1.4, tkr-2, tkr-3, ZC266.1

Identifier: GO:0007218
Synonyms: neuropeptide signalling pathway
Parent terms: is a G protein-coupled receptor signaling pathway
